MPO Gene-Phenotype Associations
Organism: Mus musculus (genes given as human orthologs)
Source: Harmonizome
observed phenotypes of transgenic mice collected from mouse phenotyping studies

gonial bone hypoplasia: FGFR1, FOXC2, HAND2, NKX3-2, TSHZ1
  underdevelopment or reduced size of the investing bone that lies on the surface of the malleus, usually due to reduced cell number (Mammalian Phenotype Ontology, MP_0008382)
abnormal aortic arch development: PAXIP1, TFAP2A
  anomaly in the process of forming the convex portion of the aorta between the ascending and descending parts of the aorta; including formation of the brachiocephalic trunk, the left common carotid artery, and the left subclavian artery; the brachiocephalic trunk further splits to form the right subclavian artery and the right common carotid artery (Mammalian Phenotype Ontology, MP_0010241)
absent maternal crouching: ADCYAP1, GNAL, OXTR, PEG3
  females do not assume a position over young that facilitates suckling behavior (Mammalian Phenotype Ontology, MP_0009326)
abnormal sympathetic postganglionic fiber morphology: PDS5B, PLXNA4, RET
  any structural anomaly of any or all of the noradrenergic and some adrenergic axonal fibers projecting from a sympathetic ganglion to an effector organ (Mammalian Phenotype Ontology, MP_0008312)
abnormal scala tympani morphology: PHEX, POU3F4, SLC26A4
  any structural anomaly of the division of the spiral canal of the cochlea lying on the basal side of the spiral lamina (Mammalian Phenotype Ontology, MP_0003167)
decreased bone mineral density of femur: GHRHR
  reduction in the quatitative measurment value of mineral content of bone in the long bone of the thigh (Mammalian Phenotype Ontology, MP_0020010)
fusion of basioccipital and basisphenoid bone: CHRD, FGFRL1, TBX1
  union of the basioccipital and basisphenoid bones into one structure, when this fusion does not normally occur (such as in a species where these bones normally persist as separate entities) (Mammalian Phenotype Ontology, MP_0004572)
decreased defecation amount: NPY6RP
  decrease in the amount of discharge of feces from the body (Mammalian Phenotype Ontology, MP_0012311)
absent organ of corti supporting cells: ATP2B2, FGFR1, KCNQ1, POU4F3, SLC12A2
  absence of the highly differentiated epithelial cells with distinctive morphological features that surround all hair cells in the organ of Corti (Mammalian Phenotype Ontology, MP_0004301)
abnormal triglyceride lipase activity: ABHD12, ABHD5, ANGPTL3, ANGPTL4, LMF1, LPIN1
  anomaly in the ability to catalyze the reaction: triacylglycerol + H2O = diacylglycerol + a fatty acid anion (Mammalian Phenotype Ontology, MP_0011580)
abnormal folic acid level: FOLR1, MTHFD1, MTHFS
  any anomaly in the concentration of the vitamin B family member that stimulates the hematopoietic system, is present in the liver and kidney and is found in mushrooms, spinach, yeast, green leaves, and grasses, and is used in the treatment and prevention of folate deficiencies and megaloblastic anemia (Mammalian Phenotype Ontology, MP_0011230)
abnormal submandibular duct morphology: FGF10, FGFR2, PRDM16
  any structural anomaly of the duct of the submadibular gland that opens at the sublingual papilla near the frenulum of the tongue (Mammalian Phenotype Ontology, MP_0009525)
increased circulating interleukin-12b level: IL27, NFIL3, SLAMF6, STAT1, TNFRSF10A
  increase in the amount in the blood of the p40 cytokine subunit that is a component of both interleukin-12 and interleukin-23 (Mammalian Phenotype Ontology, MP_0008647)
abnormal erythrocyte ion content: XK
  abnormal quantity in red blood cells of atoms carrying an electric charge (Mammalian Phenotype Ontology, MP_0012372)
absent schwann cell precursors: ERBB3
  missing progenitors of cells that sheath the axons of the peripheral nervous system (Mammalian Phenotype Ontology, MP_0001109)
long femur: ESR2, FGFR3, CCN3, SLC5A1, SOCS2, SOST
  increased length of the long bone of the thigh (Mammalian Phenotype Ontology, MP_0004348)
abnormal gustatory papillae morphology: BDNF, DST, EDAR, EGFR, NGFR, SOX2
  any structural anomaly of the papillae that contain taste buds, including the fungiform, foliate, and circumvallate papillae (Mammalian Phenotype Ontology, MP_0006256)
increased fibroadenoma incidence: NF2, PTEN
  greater than the expected number of a benign mammary gland tumor composed of both fibrous tissue and glandular tissue, in a specific population in a given time period (Mammalian Phenotype Ontology, MP_0010364)
dilated uterine cervix: LHFPL2, LOXL1, OVOL1, PAX8
  stretched or widened aperture of the lower opening of the uterus to the vagina (Mammalian Phenotype Ontology, MP_0001136)
decreased brown fat cell size: CNOT3, CRHR2, NCOA3, PCK1, SERTAD2, SRA1
  reduction in the size of fat cells from the thermogenic form of adipose tissue (Mammalian Phenotype Ontology, MP_0009136)
absent aorticopulmonary septum: MRTFB
  absence of the spiral septum that separates the truncus arteriosus into a ventral pulmonary trunk and the dorsal aorta (Mammalian Phenotype Ontology, MP_0010652)
decreased pancreatic endocrine progenitor cell proliferation: INSM1
  reduced ability of a pancreatic endocrine progenitor cell population to undergo expansion by cell division (Mammalian Phenotype Ontology, MP_0011910)
abnormal glyceraldehyde-3-phosphate dehydrogenase (nad+) (phosphorylating) activity: GAPDH
  anomaly in the ability to catalyze the reaction: D-glyceraldehyde 3-phosphate + phosphate + NAD+ = 3-phospho-D-glyceroyl phosphate + NADH + H+ (Mammalian Phenotype Ontology, MP_0011607)
increased placenta apoptosis: ADM, MECP2, PNPLA6, SSR3
  increase in the number of cells of the placenta undergoing programmed cell death (Mammalian Phenotype Ontology, MP_0009658)
abnormal circulating transferrin level: CCKBR, CP, GAST, SLC40A1, UMOD
  deviation from the normal concentration in the blood of a plasma protein that reversibly binds and transports iron and other metal ions through the blood to the liver, spleen and bone marrow (Mammalian Phenotype Ontology, MP_0011892)
abnormal pre-pro b cell morphology: FLT3, IKZF1
  any structural anomaly of a pro-B cell that CD45R/B220-positive, CD43-positive, HSA-low, BP-1-negative and Ly6c-negative. This cell type is also described as being lin-negative, AA4-positive, Kit-positive, IL7Ra-positive and CD45R-positive (Mammalian Phenotype Ontology, MP_0011814)
failure of neuromuscular synapse presynaptic differentiation: AGRN, CHRNA7, LAMB2, LRP4, MUSK
  inability of nerve terminals to find target and/or form terminal arbors for synaptic transmission at the neuromuscular synapse (Mammalian Phenotype Ontology, MP_0001054)
small vulva: KL, LHB
  decreased size of the external genitalia of the female (Mammalian Phenotype Ontology, MP_0003527)
abnormal nucleus accumbens morphology: CD81, CLOCK, SOX1
  any structural anomaly of the group of neurons located at the head of the caudate nucleus and anterior to the putamen; these neurons normally are involved in sensations of pleasure and reactions to addictive substances (Mammalian Phenotype Ontology, MP_0004080)
delayed cns synapse formation: NRN1, SYN1, SYN2
  increase in time required to complete the process of generating connections between an axon and effector tissue or neuron (Mammalian Phenotype Ontology, MP_0002924)
